# NR1H3 (nuclear receptor subfamily 1 group H member 3)

Organism: Homo sapiens
Source: ChEA3 tissue library, retina
Content: genes co-expressed with the factor in samples of this tissue

Co-expressed genes (300):
RPP25L HGH1 COA4 COMMD5 GPX1 RP11-977G19.10 MEPCE POLD2 ZNRD2 MRPL2 RPS6KB2 TARBP2 RITA1 NUDT22 MRPS24 ACSF2 RNASE10 THAP3 GALE MAF1 ZNF282 EXOC3 ACAD9 RCC1L UROD
TIMM10 ABCB8 ALG1 TAF6L TYSND1 STK16 UBXN1 TMEM223 MRPL23 ZNF408 CYREN WDR46 DDX54 FPGS YIF1A MED22 ZFPL1 BRMS1 NTMT1 TMEM187 APRT IL17RC GRHPR TBL3 PSMA5
SNAP47 TALDO1 EXOSC4 THAP4 HMBS TSPAN4 MRPS2 NOC4L RPLP1 CYB561D2 NMRAL1 ACADS SLC35B2 SRA1 TMEM161A CCDC71 KTI12 GTF3C5 INTS5 STOML2 MAP3K11 ALG8 RPS2P32 ALKBH4 MCRIP2
MRPL16 AGPAT2 NAXE THG1L TMCO4 SEC13 RP11-680G24.4 RPS2P5 AC004967.7 SMPD2 PSMB8 NELFB PACSIN3 BORCS8-MEF2B SND1 TUT1 SELENOH DYNC2I2 PSMB10 MROH6 RP11-864I4.1 AIMP2 MRPL28 ACTN4P1 NSMF
FIBP PYCR3 DOLK NAPRT GSDMD PSMB4 MRPS12 MALSU1 MRPL11 TMED1 ADAM15 GALK1 PRELID1 RP3-461F17.3 MPG LAMTOR2 NELFE SERPINB6 APEX2 OGFOD2 TXNDC17 AKIP1 TST BOLA2 MRPL36
SLC52A2 POR RPS28 SNRPC URM1 RAD9A SSNA1 AGTRAP BRAT1 PMPCA ACAA1 MRPL17 SKIC2 TMEM101 MRPL12 MAPKAPK3 GFER LARS2 PTDSS2 CENPB NPM3 GFUS BNIP1 ENDOG PHB2
SLC33A2 MIF4GD UNC45A NAIF1 PSMC3 RPL26L1 FASTK ELP6 TBL2 FUOM RPL12 RPS6KA4 APEH RPS14 MIGA2 CORO1B SCYL1 HINT1 POLL PSEN2 PTS JTB METTL13 CCDC22 EEF1D
PPIF ST6GALNAC4 HLA-H TMEM79 RNF123 MRPL37 RFT1 TMEM115 DCPS CIAO3 CCDC74A AP5Z1 TSSK6 CTDSP1 TMEM250 SURF1 IFRD2 RPS10 ANAPC2 SLC2A4RG RP11-452G18.2 PTPMT1 MTMR14 PUF60 NADK
SCAMP3 CYC1 TSPO DDX28 RCCD1 NUDT17 EPHB4 PES1 B4GALT7 GMPPB PTGER1 LMAN2 STX10 SLC25A10 EIF3FP3 PARS2 OR7E38P TP53I13 HMG20B TLCD1 SFT2D1 RPL29 PTGES2 NOP16 FBXO4
ELOB TPRA1 NOB1 AP5B1 MRPL24 DPH5 DNPEP TMEM14C SLC25A38 TRAF7 ARAP1 DECR2 PSMA1 MTG1 CNPY2 PSMB5 TAF10 MRPL4 MCRS1 STK26 ARPC1A EEFSEC PRDX5 B9D2 DNAAF5
TNIP2 FOSL1P1 NUBP2 FASTKD4 TMEM120A PRMT7 METTL26 UFSP1 DNAJC30 RFXANK RPL18A ARSL HSD3B7 IFI35 ARF5 CCDC61 THOP1 HOMER3 UNC93B1 MRPL14 BCL2L12 GLI4 YIF1B PHB1 JOSD2
IRF5 METTL1 COPE BAK1 TMUB1 ALG3 CCDC102A B3GALT6 KRABD3 RTKN HYAL3 TBC1D9B NLRX1 MDH2 NCKAP5L PARP3 TSSC4 RPL27A SCRIB HPS6 MRPL18 ASL GPANK1 SNAPC4 ZC3H3
